Compound: LY53857
Species: Homo sapiens
Database: Probes & Drugs

Targets (10):
- ALDH1A1 (aldehyde dehydrogenase 1 family member A1): biochemical pActivity 5.75
- BLM (BLM RecQ like helicase): biochemical pActivity 5.05
- FFP: biochemical pActivity 4.4
- GAA (alpha glucosidase): biochemical pActivity 4.3
- HTR2A (5-hydroxytryptamine receptor 2A): antagonist; biochemical pActivity 7.6
- HTR2B (5-hydroxytryptamine receptor 2B): antagonist; biochemical pActivity 8.95
- KDM4E (lysine demethylase 4E): biochemical pActivity 4.4
- KMT2A (lysine methyltransferase 2A): biochemical pActivity 4.1
- MEN1 (menin 1): biochemical pActivity 4.75
- RECQL (RecQ like helicase): biochemical pActivity 4.45
